U251 Unclassified Unclassified 30609389
Homo sapiens, Enrichr library SubCell BarCode

Set type: proteins located in a subcellular compartment
Resource: http://www.subcellbarcode.org/

Genes (941):
AADAT, ABHD11, ABHD3, ABHD8, ABITRAM, ABLIM3, ABTB3, ACADS, ACADSB, ACAT1, ACOX3, ACTG2, ADAM29, ADAMTS14, ADAMTS16, ADAMTS6, ADAT1, ADGRL3, AFAP1, AFAP1L1, AFDN, AGAP3, AGT, AIDA, AKAP7,
AKNA, ALAS1, ALDH1L1, ALDH5A1, ALG13, ALKBH7, AMBP, AMER1, ANAPC1, ANAPC4, ANAPC5, ANK3, ANKHD1, ANKRD35, AP2A2, AP2S1, APC, API5, APOA4, APOH, ARB2A, ARF6, ARFGAP1, ARHGAP11A, ARHGAP39,
ARHGAP42, ARHGEF17, ARID5B, ARL5B, ARMC5, ARSF, ASCC2, ASCC3, ASF1B, ATF3, ATP4A, ATP8B2, AZGP1, BACC1, BACE2, BAIAP2, BAIAP2L1, BCKDHB, BCL2, BCL2L11, BCL3, BDNF, BHLHE41, BICC1, BMP1,
BOLA3, BPI, BRF1, BTBD1, BTBD8, BTN2A1, BTRC, C11orf24, C19orf25, C2CD5, C2orf72, C4BPA, C6, C8B, CACUL1, CADM1, CALML5, CAMTA1, CARD6, CARS2, CATSPERG, CCDC107, CCDC28B, CCDC66, CCDC85B,
CCP110, CDC25A, CDC42BPA, CDC6, CDIPT, CENPE, CENPK, CEP131, CEP164, CEP350, CEP68, CEP70, CEP83, CEP89, CEP95, CFAP97, CFH, CHCHD5, CHEK2, CIBAR1, CILK1, CISD3, CIT, CKAP2, CLEC3B,
CLK2, CLOCK, CLYBL, CMTM7, CNIH1, CNIH4, CNOT6, CNOT6L, CNOT7, CNOT8, CNOT9, CNTLN, CNTNAP3, COL11A1, COL18A1, COL4A1, COL8A1, COMP, COPS9, COQ10B, COQ6, COXFA4L2, CPN1, CPS1, CRACD,
CREBZF, CREM, CRYZ, CSNK2A1, CST6, CTNNA1, CTNND2, CTTNBP2NL, CUX1, CXXC5, CYP27C1, DBN1, DBP, DBR1, DBT, DCAF10, DCAF6, DCD, DDX3X, DDX60, DECR1, DELE1, DENND2A, DENND4A, DEPDC1B,
DES, DET1, DGLUCY, DHRS4, DHX30, DIAPH3, DICER1, DIP2C, DIS3, DIXDC1, DKK3, DLD, DLG3, DLGAP4, DLX1, DLX6, DMAC1, DMTF1, DNAH2, DNAJC14, DNAJC17, DNAJC28, DNAJC4, DNLZ, DPAGT1,
DRG1, DSC1, DSG1, DSP, DST, DTNA, DUS2, DUS3L, DUSP10, DUSP11, DVL1, E2F8, ECSCR, EDF1, EEFSEC, EEIG2, EFCAB11, EFEMP1, EFNA5, EIF1AY, EIF2AK2, EIF2B4, EIF3C, EIF3E, EIF3F,
EIF3G, EIF3J, EIF3L, EIF4B, EIF4E2, ELFN1, ELK4, EMC9, ENOX2, ENPP4, ENTPD5, ENTR1, EPB41, EPB41L2, EPB41L4B, EPN3, ERCC1, ERCC6L2, ERFE, ERN2, ERO1B, ESCO2, ETFB, ETHE1, EWSR1,
EYA3, F10, F2, FAM13B, FAM184A, FANCE, FANCF, FARP2, FARS2, FARSB, FBN1, FBXO46, FBXW11, FEN1, FERMT3, FGA, FGB, FGD6, FGF2, FGFR3, FGG, FIBP, FIGN, FIGNL1, FIRRM,
FKBP10, FKBP15, FLYWCH2, FMN1, FOXC1, FOXG1, FOXS1, FRA10AC1, FRMD4A, FRMD6, FRMD8, FST, FUS, FXYD5, FZR1, GAB1, GALNT17, GCC1, GCC2, GCFC2, GEMIN5, GFM1, GINS3, GLB1L, GLIS3,
GLMP, GLRX5, GLS2, GNL3L, GPATCH2L, GPBP1, GPRASP3, GPRIN1, GPSM2, GRK5, GRN, GRPR, GRWD1, GSTK1, GTF2F2, GTF2IRD1, GTF3C6, GTPBP3, HABP2, HACL1, HADH, HAT1, HCN3, HDAC5, HDHD3,
HDHD5, HELQ, HGFAC, HIBCH, HIGD1A, HMCN1, HOOK2, HOXB6, HOXB7, HOXB9, HP, HRG, HRNR, HS3ST3B1, HSPA1L, HSPA5, HSPG2, IDH2, IDH3B, IER5L, IFFO1, IFI30, IGFBP2, IGFBP3, IGFBP5,
IGFBP6, IGHG1, IGHG3, IGKV4-1, IMMP1L, INVS, IQCE, IQCJ-SCHIP1, ISOC2, ITGA11, ITIH1, ITIH2, ITIH4, ITIH5, ITPKA, ITSN1, IZUMO1, JMJD8, JMY, KANK2, KBTBD6, KDELR1, KDM4D, KIF16B, KIF1C,
KIF24, KLF2, KLHL12, KLHL8, KLKB1, KNG1, KNSTRN, KPRP, KRABD3, KRT1, KRT14, KRT17, KRT31, KRT33B, KRT35, KRT36, KRT6A, KRT78, KRT82, KRT85, KRT9, L3MBTL4, LAMA4, LAMB2, LAMTOR4,
LARP4, LARS2, LEF1, LEMD2, LIAT1, LIMA1, LIMCH1, LLGL1, LMBR1L, LONRF3, LOXL3, LOXL4, LRATD2, LRCH2, LRG1, LRRC1, LRRCC1, LSM10, LSM11, LSM4, LTBP3, LURAP1L, MACF1, MAD2L2, MAEA,
MAGEF1, MALSU1, MAML1, MAML2, MAP4K4, MAP7, MAP7D3, MARK1, MARVELD1, MATN2, MBTPS2, MCL1, MCM8, MCM9, MCRIP2, MECOM, MED30, MEGF6, METTL1, METTL4, MFAP4, MGAT5B, MICA, MIEF1, MIER2,
MINDY2, MIOS, MKRN2, MKRN3, MLF1, MLPH, MMUT, MND1, MOCS1, MPDU1, MPDZ, MPP1, MPP7, MPST, MRFAP1, MRM2, MRPL12, MRPL33, MRPL36, MRPS24, MSANTD3, MST1, MT-ATP6, MT-CYB, MT-ND1,
MT-ND4, MT-ND5, MT-ND6, MTCL1, MTFMT, MTG1, MTHFD2, MTHFSD, MTMR4, MTRES1, MTRF1, MTSS2, MUC1, MUTYH, MYADM, NAA40, NAPG, NAV2, NCAPG2, NCS1, NDUFA7, NDUFAF5, NDUFB2, NEBL, NEIL2,
NEIL3, NEK5, NFIA, NFS1, NHERF2, NICOL1, NIPAL3, NIPSNAP1, NIPSNAP2, NLGN2, NLK, NMT1, NOPCHAP1, NOSIP, NOTCH3, NR1D1, NR2C1, NR2F6, NRG1, NUAK1, NUAK2, NUCB2, NUDT6, NUMBL, NUP42,
OBSL1, OGDHL, OGT, OLFML2A, OLFML2B, OPHN1, ORAI2, ORC6, ORMDL1, OSBPL7, OTUD3, OTUD4, OTX1, OXLD1, P2RY1, P4HA1, P4HA2, PABIR2, PAK6, PALM2AKAP2, PAN2, PAN3, PAPPA2, PARD3, PARD3B,
PATJ, PBX3, PC, PCBD2, PCDH17, PCK2, PCNP, PCOLCE2, PCYT1A, PDGFB, PDIA5, PDP1, PDPR, PER1, PGS1, PHAX, PHLDA2, PHLDB3, PIAS1, PIAS3, PIK3C2A, PIP, PIP5K1C, PKD1, PKP1,
PLA2G4E, PLAGL2, PLD6, PLEKHA3, PLEKHA4, PLEKHA8, PLEKHH2, PLEKHJ1, PLEKHM2, PLEKHN1, PLG, PLK1, PLK2, PLK4, PLOD1, PLPP2, PMF1, POC1A, POF1B, POLDIP2, POLDIP3, POLG, POLK, POLR1C, POLR2D,
POLR2L, POLR3C, POLR3F, POLR3H, POTEE, PPARD, PPFIA1, PPIE, PPM1G, PPOX, PPP1R12B, PPP1R12C, PPP1R26, PRADC1, PRAME, PRDX4, PRELID3A, PRELID3B, PRICKLE1, PRICKLE2, PROS1, PROSER1, PRPF38B, PRR16, PRR7,
PRSS23, PSAP, PSMC3IP, PSRC1, PTBP3, PTP4A1, PTPN14, PTPN4, PTPN9, PUS7, PUS7L, PVALB, R3HDM1, R3HDM4, RAB11FIP4, RAB3D, RAC2, RAD17, RAD51AP1, RAD51C, RAD54L, RAI14, RANBP10, RASA2, RASAL2,
RBL1, RBMS2, RBSN, RCN3, RECQL4, RETREG3, RFC2, RFC4, RFC5, RFWD3, RGP1, RHOA, RHOBTB1, RHOC, RIC1, RIDA, RNASEH1, RNASEH2C, RND3, RNF10, RNF113A, RNF17, RNF187, RNF8, RNGTT,
RPA3, RPL22L1, RPS15A, RPS4X, RPS6KA4, RRAGA, RRN3, RTN4IP1, RUFY1, RUNX2, RUSC1, RXRA, RYK, RYR1, S100A10, S100A14, S100A7, S100A9, SAE1, SAMD9L, SAPCD2, SARM1, SARS2, SAV1, SBF1,
SBF2, SBNO1, SBNO2, SCG2, SCNM1, SCYL3, SDC3, SDF4, SDHAF3, SDHC, SEC22C, SEC61G, SELENOI, SEPHS1, SEPHS2, SERPINA1, SERPINA6, SERPINB12, SERPINB3, SERPINF1, SERPING1, SERTAD4, SETD4, SETX, SFI1,
SFXN5, SGSH, SGSM2, SGSM3, SH3D19, SHB, SHROOM3, SHROOM4, SIGLEC15, SIKE1, SIX5, SKI, SLAIN1, SLAIN2, SLC17A7, SLC25A20, SLC25A38, SLC25A51, SLC34A3, SLC35A3, SLC35F1, SLC37A3, SLC39A3, SLC43A2, SLC45A4,
SLC52A2, SLC61A1, SMAGP, SMARCAD1, SMARCAL1, SMIM8, SMURF1, SNAI2, SNAP29, SND1, SNTA1, SNTB1, SPAG1, SPATA20, SPECC1, SPIDR, SPON1, SPRED3, SPRR2G, SPSB3, SRD5A1, SRGAP2, SSB, SSC5D, SSH1,
SSH2, SSX2IP, STARD7, STC2, STX11, STXBP1, SUCLG2, SVIL, SYTL2, TACO1, TATDN2, TBC1D10B, TBC1D12, TBC1D19, TBC1D30, TBX3, TCFL5, TCN2, TDP1, TEDC2, TEKT5, TENT4A, TFAM, TFDP1, TGFB1,
TGFB2, TGFBI, TGFBR3, THAP10, THAP5, THUMPD1, THUMPD2, TIA1, TIAL1, TIAM1, TICRR, TIMM13, TIMM17A, TIMP3, TK2, TLCD4, TM2D1, TM2D2, TMEM129, TMEM143, TMEM14C, TMEM163, TMEM183A, TMEM184B, TMEM185B,
TMEM200A, TMEM231, TMLHE, TMOD1, TMTC1, TNC, TNFAIP1, TNIK, TNRC6A, TNRC6C, TOMM6, TOMM7, TOP1MT, TOX, TPD52L2, TPGS2, TPRA1, TPST2, TRAIP, TRAK1, TRAPPC14, TREX1, TRIM22, TRIM38, TRIOBP,
TRIP4, TRMT5, TRMT61B, TRNAU1AP, TRPT1, TSEN34, TSNARE1, TSPAN13, TSPAN17, TSR1, TSR3, TTC31, TTLL4, TTLL6, TTLL7, TUB, TUBD1, UACA, UBA2, UBAP2L, UBBP4, UBE4A, UBTD1, UGGT1, UNK,
UPF2, USP11, USP53, VANGL2, VCAN, VEGFA, VGF, VNN1, VRK3, VSTM2L, VWA1, VWDE, WDFY2, WDR11, WDR48, WDR59, WEE1, XRCC3, XRN1, YPEL5, ZBED1, ZBED5, ZBTB12, ZBTB34, ZCCHC14,
ZDHHC1, ZFP1, ZFP36, ZFP36L1, ZFP91, ZFYVE21, ZMIZ1, ZMYM1, ZMYND19, ZNF10, ZNF100, ZNF134, ZNF226, ZNF263, ZNF281, ZNF300, ZNF350, ZNF367, ZNF45, ZNF486, ZNF500, ZNF543, ZNF547, ZNF565, ZNF568,
ZNF594, ZNF623, ZNF658, ZNF664, ZNF670, ZNF700, ZNF703, ZNF710, ZNF784, ZNF792, ZNRF1, ZRANB3, ZSCAN2, ZSCAN32, ZSWIM1, ZSWIM4
